Disease: progressive myoclonus epilepsy 3
Species: Rattus norvegicus
Database: Rat Genome Database disease ontology annotations
Description: A progressive myoclonus epilepsy characterized by onset of intractable myoclonic seizures before age 2 years and developmental regression that has material basis in homozygous or compound heterozygous mutation in the KCTD7 gene on chromosome 7q11.21.
Identifier: DOID:0111446
Synonyms: CLN14; CLN14 disease; Epilepsy, Progressive Myoclonic, 3, with or without Intracellular Inclusions; EPM3; KCTD7-RELATED CONDITION; neuronal ceroid lipofuscinosis 14
Parent terms: is a autosomal recessive disease; is a progressive myoclonus epilepsy
Evidence codes: ISO sequence orthology

Genes annotated directly (1):
- Kctd7 (potassium channel tetramerization domain containing 7): ISO from OMIM; ISO from ClinVar PMID:16199547; ISO from ClinVar PMID:17576681
